Transcription factor: ZNF730 (zinc finger protein 730)
Species: Homo sapiens
Database: ChEA3 tissue library, all tissues
Content: genes co-expressed with the factor in samples of this tissue

Co-expressed genes (300):
SRP9, FKBP3, RBBP4, TET1, HMGB1, HELLS, H2AZ1, SUMO1, ATAD5, WDHD1, ZGRF1, BCAT1, SUMO2, TMSB15A, CENPF, SGO2, SNRPE, TSPAN6, CCDC138, HACD3, ZNF738, ZNF93, CSRP2, SRSF3, TMEM97,
CENPK, CENPH, NAE1, LDHB, PTBP2, CBX5, RAD51AP1, ENAH, ZNF714, CENPE, HMGN3, IDH1, EXOSC8, HDAC2, OSTC, RCN2, TRIM59, CDH2, ZNF826P, CCNG1, BEX3, BARD1, SRP14, FANCL, PCLAF,
GINS1, AGO1, GMNN, KIF15, SLC16A1, XRCC5, NASP, CXADR, C18orf54, MMS22L, TERF1, MORF4L1, DCP2, MSH2, SINHCAF, KPNA2, HMGB3, ACAT2, CKAP2, SMC3, NLGN4X, FIGN, MAD2L1, VRK1, ZFP42,
RO60, FZD3, MRPL42, HNRNPA1, PSIP1, CHEK1, SHLD2P2, LSM5, ZNF43, CSE1L, CNN3, WNK3, SSB, USP44, GULP1, L1TD1, CHD7, RAN, PPAT, KLHL23, BLM, RP11-255H23.2, PLCH1, PSMA3, ARL6IP6,
ZNF138, BRCA2, UBE2V2, SRSF10, GINS2, MND1, POLE2, PAICS, GGCT, RBMX, ZNF695, PCYT1B, CDK1, CRIPTO3, ZNF121, CNTNAP2, SMARCAD1, ANKRD18CP, SGO1, THYN1, NR6A1, STMN1, EIF4E, CALM2, ASPM,
NCAPG, AASS, EEF1E1, APOO, PARPBP, PANK1, WSB1, CRIPTO, ZNF887P, C17orf75, OTX2, HAUS1, RP11-15H20.8, CTC-559E9.13, SLC39A10, NUDT15, MIR1915HG, ZNF286A, CXADRP3, ZNF253, LARP7, ZNF681, CENPQ, MELK, HAT1,
ZIK1, KNTC1, CA14, CENPU, ZIC2, AC011043.1, SEMA6A, TTK, TIA1, SNRPF, CLSPN, C4orf46, ZWILCH, PRPF40A, DEPDC1B, POLR3G, NAP1L1, ZIC5, SC5D, ZNF626, GLMN, PCDHB2, TOMM5, AC022182.2, TPRKB,
PSAT1, STOX2, ABHD12B, LIX1, CDC123, RAD54B, SNRPG, ORC3, MARCKS, LIN28B, RANBP17, ZNF90, SALL4, G2E3, ZNF677, DCAF13, NANOG, CCDC18, RRM1, MTF2, TMTC3, PHIP, FLVCR1, XRCC2, CTD-2285G11.1,
HNRNPDL, RAD51B, DNAJC19, PSMD14, RP1-144F13.4, ST6GALNAC5, CCNB2, CER1, MFAP2, CDC7, SUV39H2, ADH5, CKS2, TCEAL8, ZNF732, SRSF6, RP11-173A8.2, ZNF124, QSER1, TCEAL9, BRCA1, ZNF571, MS4A15, PPIL4, DNMT3A,
THAP2, BTF3L4, N4BP2, ZNF85, ZNF33A, RFC4, ZNF195, MYH10, NUSAP1, CTC-359D24.3, SMC2, SLC7A3, ZWINT, NUP107, GINS4, HMGCS1, ZIC3, ZNF22, ZNF462, MACROH2A2, PSMB5, MSMO1, SKIDA1, LSM12, MCM10,
EXTL2, UBE3D, FANCD2, ZNF99, RFC3, ZMYM1, ZNF770, TCERG1, ZNF260, IPO5P1, TMSB15B, RPA3, RP11-240B13.2, RPP30, SNRPD1, NAA15, HS6ST2, ZNF649, IFT52, RARS2, DUSP6, FAUP2, SANBR, CEP162, COL9A1,
UBE2E3, GLI3, ZNF676, BAG4, BORA, LRR1, ABI2, GDI2, PSMA2, PSPH, NREP, ZNF273, SMARCA5, KIF18A, THOC2, DNAJA1, GPC6, BZW1, NUF2, KNOP1, NAALAD2, IGDCC4, SRSF7, ELOVL6, PFN2
